Organism: Danio rerio
Source: ZFIN single-gene phenotypes, by affected structure or process
Aspect: biological process

Genes whose perturbation gives this phenotype (3):
- dag1 (dystroglycan 1): (process quality) dag1<cl500/cl500> (AB) ZDB-PUB-110214-7
- prkn (parkin RBR E3 ubiquitin protein ligase): (process quality) WT + MO1-prkn + MO2-prkn ZDB-PUB-090518-12
- tcap (titin-cap (telethonin)): (process quality) WT + MO3-tcap ZDB-PUB-090819-2

Phenotype: T-tubule organization
A process that is carried out at the cellular level that results in the assembly, arrangement of constituent parts, or disassembly of the T-tubule. A T-tubule is an invagination of the plasma membrane of a muscle cell that extends inward from the cell surface around each myofibril.
Identifier: GO:0033292
Synonyms: T-tubule organisation; transverse tubule organization
Parent terms: is a membrane organization; part of plasma membrane organization; part of muscle cell development
